Set: Actinic cheilitis
Species: Homo sapiens
Database: Enrichr library Rare Diseases AutoRIF Gene Lists
Set type: genes associated with a disease
Resource: https://amp.pharm.mssm.edu/geneshot/

Genes (78):
APEX1, BAX, BIRC5, BRAF, C3, CAD, CASP3, CCNB1, CCND1, CD1A, CD274, CD4, CD44, CD68, CD83, CDH1, CDKN1A, CEACAM5, CFP, CKAP4, DMAP1, DNMT1, DNMT3B, ERCC1, FGFR3,
FOXP3, GLI2, HAT1, HDAC1, HDAC2, HIF1A, HLA-E, HLA-G, IL10, IL2RA, ITCH, ITGB4, KDR, KIN, KIT, LAMC2, LAT, LGALS1, LGALS3, MAF, MAL, MCM3, MDM2, MKI67, MLH1,
MSC, MSH2, MVD, MYC, NANOG, NGFR, NNT, NODAL, OCA2, PALM, PCNA, PDCD1, PDPN, PMEL, PTGS2, RAN, SDC1, SMO, STAG2, STAT3, SUMO1, TARS1, TGFB1, TNF, TP53,
TP63, VEGFC, WNT5A
